Organism: Homo sapiens
Source: miEAA, miRTarBase mature

microRNAs (38):
hsa-miR-1237-5p, hsa-miR-203a-3p, hsa-miR-224-5p, hsa-miR-2277-3p, hsa-miR-25-3p, hsa-miR-3178, hsa-miR-32-5p, hsa-miR-328-5p, hsa-miR-3614-5p, hsa-miR-363-3p, hsa-miR-367-3p, hsa-miR-4285, hsa-miR-4313, hsa-miR-4325, hsa-miR-433-5p, hsa-miR-4433a-5p, hsa-miR-4433b-5p, hsa-miR-4469, hsa-miR-4479, hsa-miR-4488, hsa-miR-4646-3p, hsa-miR-4667-3p, hsa-miR-4697-5p, hsa-miR-4726-3p, hsa-miR-5193,
hsa-miR-542-3p, hsa-miR-548az-5p, hsa-miR-548n, hsa-miR-548t-5p, hsa-miR-6075, hsa-miR-6500-3p, hsa-miR-6749-3p, hsa-miR-6840-3p, hsa-miR-6885-5p, hsa-miR-6887-3p, hsa-miR-7703, hsa-miR-92a-3p, hsa-miR-92b-3p

microRNA set: SLC12A5
